5'-GUANIDINONALTRINDOLE
Homo sapiens, DGIdb

Targets (9):
- MPHOSPH8 (M-phase phosphoprotein 8): DTC
- KAT2A (lysine acetyltransferase 2A): DTC
- OPN4 (opsin 4): TTD
- USP1 (ubiquitin specific peptidase 1): DTC
- CBX1 (chromobox 1): DTC
- EHMT2 (euchromatic histone lysine methyltransferase 2): DTC
- RGS4 (regulator of G protein signaling 4): DTC
- OPRK1 (opioid receptor kappa 1): inhibitor; GuideToPharmacology, TTD
- VDR (vitamin D receptor): DTC
